# PI16+ Fibroblast Cell Of ureter - Ureter

Organism: Homo sapiens
Source: Enrichr library HuBMAP ASCTplusB augmented 2022
Set type: marker genes of a cell type
Resource: https://hubmapconsortium.github.io/ccf-asct-reporter/

Genes (103):
- RP11-289E15.1
- RP11-270M14.1
- RP11-290L1.6
- RP11-274B21.3
- RP11-292B8.2
- RP11-286H14.1
- RP11-284L19.1
- RP11-290L1.4
- RP11-281B1.2
- RP11-291L22.9
- RP11-292I17.1
- RP11-294C11.1
- RP11-272L13.2
- RP11-288K12.1
- MFAP5 (microfibril associated protein 5)
- RP11-281O15.2
- RP11-289K10.1
- RP11-289I10.2
- RP11-272G22.2
- RP11-294C11.11
- RP11-274B21.5
- DCN (decorin)
- RP11-293G6__B.8
- RP11-290I21.2
- RP11-287D1.3
- RP11-288G3.4
- RP11-286H14.4
- RP11-285M22.2
- RP11-293B20.2
- RP11-288H12.3
- RP11-290L1.7
- RP11-274B18.3
- RP11-291L19.1
- RP11-271K11.5
- RP11-281H11.2
- RP11-284B18.3
- RP11-274J15.2
- RP11-286N22.8
- RP11-270F18.2
- RP11-272P10.3
- RP11-288C17.1
- RP11-286B5.1
- RP11-28B23.1
- RP11-294C11.3
- RP11-274B21.4
- RP11-293I14.2
- RP11-274E7.2
- RP11-286H14.2
- RP11-272M24.2
- RP11-281O15.7
- RP11-293F5.8
- RP11-293A21.2
- PI16 (peptidase inhibitor 16)
- RP11-274B21.13
- RP11-274E7.1
- RP11-285A15.1
- RP11-289I10.3
- RP11-291H24.1
- RP11-272J7.6
- RP11-274B21.1
- RP11-294C11.10
- RP11-272L13.4
- RP11-292K15.2
- RP11-274E6.1
- RP11-287J9.1
- RP11-273P3.1
- RP11-281O15.5
- RP11-28O3.1
- RP11-292K15.1
- RP11-271K11.6
- RP11-272G22.1
- RP11-282M16.1
- RP11-270C12.3
- RP11-291O7.1
- RP11-290H9.2
- RP11-282M24.1
- RP11-283C24.2
- RP11-290D2.5
- RP11-288E14.2
- RP11-290L7.3
- RP11-288C17.3
- RP11-290O12.1
- RP11-288D15.1
- RP11-281J9.1
- RP11-288G3.3
- RP11-290P14.2
- RP11-291C6.1
- RP11-274B21.2
- RP11-271C24.3
- RP11-28P17.3
- RP11-271K11.1
- RP11-289A15.1
- RP11-293K19.1
- RP11-284H12.1
- RP11-293D9.2
- RP11-272G22.3
- RP11-281P11.1
- RP11-293B7.1
- RP11-287F9.1
- RP11-274B21.12
- RP11-290L7.5
- RP11-270L13.1
- RP11-270B14.1
